# regulation of epidermal growth factor receptor signaling pathway

Organism: Drosophila melanogaster
Source: Gene Ontology annotations
Aspect: biological process
Evidence codes: IBA biological aspect of ancestor; IMP mutant phenotype

Any process that modulates the frequency, rate or extent of epidermal growth factor receptor signaling pathway activity.

Genes annotated directly (5):
- dlg1 (discs large 1): involved in, IMP PMID:19948068
- ebi (ebi): involved in, IMP PMID:10215623
- Mvb12 (Multivesicular body subunit 12): involved in, IBA
- rho (rhomboid): involved in, IMP PMID:21439629
- rho-5 (rhomboid-5): involved in, IBA

Further genes annotated to more specific terms (55):
Pten, mir-ban, Csk, Gug, Ptpmeg, RasGAP1, hppy, mir-996, mir-7, Socs36E, Src42A, Rgl, kek4, rau, Mkp3, aos, kek1, edl, mir-998, Fas2, tay, Egfrap, Vav, Ama, Cbl,
sl, Src64B, ed, RalGPS, Vps4, CG33543, mir-279, Usp47, mir-124, RhoGAP5A, CG6051, Ptp4E, pum, Pi3K68D, Ptp10D, GEFmeso, fipi, Graf, Sulf1, Ptp61F, PVRAP, step, Socs44A, mop, CanA1,
Rala, mir-8, tum, sty, AdamTS-B

Identifier: GO:0042058
Synonyms: regulation of EGF receptor signaling pathway; regulation of EGF receptor signalling pathway; regulation of EGFR signaling pathway
Parent terms: is a regulation of ERBB signaling pathway
Regulates: regulates epidermal growth factor receptor signaling pathway
Child terms with annotated genes: negative regulation of epidermal growth factor receptor signaling pathway (40); positive regulation of epidermal growth factor receptor signaling pathway (19)
